# protein serine/threonine phosphatase complex

Organism: Nakaseomyces glabratus CBS 138
Source: Gene Ontology annotations
Aspect: cellular component
Evidence codes: IEA electronic annotation

A complex, normally consisting of a catalytic and a regulatory subunit, which catalyzes the removal of a phosphate group from a serine or threonine residue of a protein.

Genes annotated directly (2):
- CAGL0K01331g: part of, IEA
- CAGL0L03586g: part of, IEA

Further genes annotated to more specific terms (4):
CAGL0D03564g, CAGL0F01397g, CNB1, GLC7

Identifier: GO:0008287
Parent terms: is a phosphatase complex
Child terms with annotated genes: protein phosphatase type 2A complex (1); protein phosphatase type 1 complex (2); calcineurin complex (1); DPS complex (1)
